GO Biological Process Annotations 2025
Organism: Homo sapiens
Source: Harmonizome
curated annotations of genes with biological processes

regulation of cardiac myofibril assembly: SMAD4
behavioral response to chemical pain: ADAM11
ceramide 1-phosphate transport: CPTP
  The directed movement of a ceramide 1-phosphate into, out of or within a cell, or between cells, by means of some agent such as a transporter or pore. (Gene Ontology, GO_1902389)
mineralocorticoid metabolic process: CYP11B2, CYP21A2
  The chemical reactions and pathways involving mineralocorticoids, hormonal C21 corticosteroids synthesized from cholesterol. Mineralocorticoids act primarily on water and electrolyte balance. (Gene Ontology, GO_0008212)
positive regulation of glucagon secretion: AIMP1, FFAR4
  Any process that activates or increases the frequency, rate or extent of the regulated release of glucagon. (Gene Ontology, GO_0070094)
regulation of granulosa cell apoptotic process: BOK
methylglyoxal biosynthetic process: TPI1
  The chemical reactions and pathways resulting in the formation of methylglyoxal, CH3-CO-CHO, the aldehyde of pyruvic acid. (Gene Ontology, GO_0019242)
membrane bending: PICALM
relaxation of skeletal muscle: ATP2A1, KBTBD13, KCNJ2
  A process in which the extent of skeletal muscle tissue contraction is reduced. Muscle relaxation involves the removal of calcium from the cytoplasm to the sarcoplasmic reticulum lumen through the action of Ca2+ ATPases. (Gene Ontology, GO_0090076)
phosphatidylinositol 5-phosphate metabolic process: MTMR3, PIKFYVE
otic vesicle morphogenesis: CEP290, FGFR2, SOX9
  The process in which the anatomical structures of the otic vesicle are generated and organized. The otic vesicle is a transient embryonic structure formed during development of the vertebrate inner ear. (Gene Ontology, GO_0071600)
positive regulation of protein deacetylation: BRMS1L, IFNG, NNMT
  Any process that increases the rate, frequency, or extent of protein deacetylation, the removal of an acetyl group from a protein amino acid. An acetyl group is CH3CO-, derived from acetic [ethanoic] acid. (Gene Ontology, GO_0090312)
radial glia-guided pyramidal neuron migration: ZMIZ1
regulation of connective tissue replacement: ROCK1, ROCK2, RUNX1
peptidyl-lysine hydroxylation to 5-hydroxy-L-lysine: JMJD6
  The hydroxylation of peptidyl-lysine to peptidyl-5-hydroxy-L-lysine. (Gene Ontology, GO_0018395)
mechanoreceptor differentiation: ADGRV1, MYO7A, PDZD7, USH2A, WHRN
  The process in which a relatively unspecialized cell acquires specialized features of a mechanoreceptor, a cell specialized to transduce mechanical stimuli and relay that information centrally in the nervous system. (Gene Ontology, GO_0042490)
complement component C5a signaling pathway: C5AR1
  A series of molecular signals generated as a consequence of a the C5a component of the complement pathway binding to a complement receptor, and ending with regulation of a downstream cellular process. C5a is a peptide derived from the C5 complement factor. (Gene Ontology, GO_0038178)
axonemal central apparatus assembly: CFAP91, DNAJB13, HYDIN, RSPH9, SPAG17, SPEF1
gamma-aminobutyric acid biosynthetic process: ALDH1A1, GAD1, GAD2, SLC38A1
  The chemical reactions and pathways resulting in the formation of gamma-aminobutyric acid (GABA, 4-aminobutyrate), an amino acid which acts as a neurotransmitter in some organisms. (Gene Ontology, GO_0009449)
negative regulation of epinephrine secretion: ADRA2A, ADRA2B, ADRA2C, CRH
  Any process that stops, prevents, or reduces the frequency, rate or extent of the regulated release of epinephrine. (Gene Ontology, GO_0032811)
spermine catabolic process: PAOX, SMOX
  The chemical reactions and pathways resulting in the breakdown of spermine, a polybasic amine found in human sperm, in ribosomes and in some viruses and involved in nucleic acid packaging. (Gene Ontology, GO_0046208)
regulation of glucagon secretion: AIMP1, CRH, FFAR4, IL6, STK39, SYT7
  Any process that modulates the frequency, rate or extent of the regulated release of glucagon. (Gene Ontology, GO_0070092)
tongue development: INTU, NKX2-6, SIX4, TBX1, WDPCP, WNT10A
  The process whose specific outcome is the progression of the tongue over time, from its formation to the mature structure. The tongue is the movable, muscular organ on the floor of the mouth of most vertebrates, in many other mammals is the principal organ of taste, aids in the prehension of food, in swallowing, and in modifying the voice as in speech. (Gene Ontology, GO_0043586)
regulation of relaxation of cardiac muscle: CAMK2D, CHGA, HRC, PDE4B, PDE4D, PLN
  Any process that modulates the frequency, rate or extent of relaxation of cardiac muscle. (Gene Ontology, GO_1901897)
mitochondrial threonyl-tRNA aminoacylation: TARS2
  The process of coupling threonine to threonyl-tRNA in a mitochondrion, catalyzed by threonyl-tRNA synthetase. In tRNA aminoacylation, the amino acid is first activated by linkage to AMP and then transferred to either the 2'- or the 3'-hydroxyl group of the 3'-adenosine residue of the tRNA. (Gene Ontology, GO_0070159)
regulation of metanephric podocyte development: ADIPOQ
CAT tailing: NEMF
positive regulation of aconitate hydratase activity: FTMT, FXN
leucyl-tRNA aminoacylation: LARS1, LARS2
  The process of coupling leucine to leucyl-tRNA, catalyzed by leucyl-tRNA synthetase. In tRNA aminoacylation, the amino acid is first activated by linkage to AMP and then transferred to either the 2'- or the 3'-hydroxyl group of the 3'-adenosine residue of the tRNA. (Gene Ontology, GO_0006429)
cellular response to caloric restriction: SIRT2
  Any process that results in a change in state or activity of a cell or an organism (in terms of movement, secretion, enzyme production, gene expression, etc.) as a result of a of caloric restriction, insufficient food energy intake. (Gene Ontology, GO_0061433)
